MYB
Homo sapiens, miEAA, TransmiR Transcription factors precursor

microRNAs (648):
hsa-let-7f-2, hsa-let-7g, hsa-mir-10392, hsa-mir-10393, hsa-mir-10394, hsa-mir-10395, hsa-mir-10396a, hsa-mir-10397, hsa-mir-10399, hsa-mir-103a-1, hsa-mir-103a-2, hsa-mir-10525, hsa-mir-106b, hsa-mir-107, hsa-mir-11401, hsa-mir-1178, hsa-mir-1180, hsa-mir-1184-1, hsa-mir-1205, hsa-mir-12119, hsa-mir-12122, hsa-mir-12124, hsa-mir-12127, hsa-mir-12130, hsa-mir-12136,
hsa-mir-1226, hsa-mir-1227, hsa-mir-1229, hsa-mir-1233-1, hsa-mir-1233-2, hsa-mir-1234, hsa-mir-1236, hsa-mir-1238, hsa-mir-1243, hsa-mir-1244-1, hsa-mir-1247, hsa-mir-1248, hsa-mir-1249, hsa-mir-1255a, hsa-mir-1255b-2, hsa-mir-1256, hsa-mir-1263, hsa-mir-1271, hsa-mir-1273h, hsa-mir-1276, hsa-mir-1278, hsa-mir-1279, hsa-mir-128-1, hsa-mir-1281, hsa-mir-1284,
hsa-mir-1285-1, hsa-mir-1288, hsa-mir-1289-1, hsa-mir-1291, hsa-mir-1292, hsa-mir-1293, hsa-mir-1302-10, hsa-mir-1302-11, hsa-mir-1302-2, hsa-mir-1302-3, hsa-mir-1304, hsa-mir-1306, hsa-mir-1307, hsa-mir-1322, hsa-mir-1343, hsa-mir-140, hsa-mir-141, hsa-mir-142, hsa-mir-143, hsa-mir-1469, hsa-mir-146a, hsa-mir-146b, hsa-mir-148a, hsa-mir-148b, hsa-mir-150,
hsa-mir-151a, hsa-mir-1537, hsa-mir-1538, hsa-mir-1539, hsa-mir-155, hsa-mir-15a, hsa-mir-15b, hsa-mir-16-1, hsa-mir-16-2, hsa-mir-181a-2, hsa-mir-181b-2, hsa-mir-1825, hsa-mir-1843, hsa-mir-185, hsa-mir-186, hsa-mir-1908, hsa-mir-191, hsa-mir-1914, hsa-mir-1915, hsa-mir-1972-1, hsa-mir-1972-2, hsa-mir-1976, hsa-mir-200a, hsa-mir-200b, hsa-mir-200c,
hsa-mir-21, hsa-mir-210, hsa-mir-2114, hsa-mir-22, hsa-mir-223, hsa-mir-2278, hsa-mir-2355, hsa-mir-23b, hsa-mir-24-1, hsa-mir-2467, hsa-mir-25, hsa-mir-27b, hsa-mir-2861, hsa-mir-2909, hsa-mir-296, hsa-mir-298, hsa-mir-29a, hsa-mir-29b-1, hsa-mir-301a, hsa-mir-3064, hsa-mir-3074, hsa-mir-30c-1, hsa-mir-30e, hsa-mir-3115, hsa-mir-3119-2,
hsa-mir-3121, hsa-mir-3122, hsa-mir-3124, hsa-mir-3125, hsa-mir-3126, hsa-mir-3128, hsa-mir-3133, hsa-mir-3134, hsa-mir-3135a, hsa-mir-3136, hsa-mir-3138, hsa-mir-3140, hsa-mir-3142, hsa-mir-3146, hsa-mir-3150a, hsa-mir-3153, hsa-mir-3155a, hsa-mir-3157, hsa-mir-3158-1, hsa-mir-3159, hsa-mir-3160-1, hsa-mir-3162, hsa-mir-3163, hsa-mir-3165, hsa-mir-3175,
hsa-mir-3177, hsa-mir-3178, hsa-mir-3180-1, hsa-mir-3180-2, hsa-mir-3181, hsa-mir-3184, hsa-mir-3186, hsa-mir-3188, hsa-mir-3190, hsa-mir-3191, hsa-mir-3193, hsa-mir-3198-1, hsa-mir-3198-2, hsa-mir-3199-2, hsa-mir-32, hsa-mir-3202-1, hsa-mir-3202-2, hsa-mir-320a, hsa-mir-320b-2, hsa-mir-320e, hsa-mir-324, hsa-mir-339, hsa-mir-33a, hsa-mir-33b, hsa-mir-342,
hsa-mir-3609, hsa-mir-361, hsa-mir-3610, hsa-mir-3613, hsa-mir-3614, hsa-mir-3615, hsa-mir-3618, hsa-mir-3621, hsa-mir-3622b, hsa-mir-3646, hsa-mir-3648-2, hsa-mir-3651, hsa-mir-3654, hsa-mir-3655, hsa-mir-3657, hsa-mir-365a, hsa-mir-3661, hsa-mir-3662, hsa-mir-3665, hsa-mir-3667, hsa-mir-3670-1, hsa-mir-3670-2, hsa-mir-3670-3, hsa-mir-3675, hsa-mir-3677,
hsa-mir-3678, hsa-mir-3680-1, hsa-mir-3680-2, hsa-mir-3681, hsa-mir-3684, hsa-mir-378d-2, hsa-mir-378e, hsa-mir-3907, hsa-mir-3909, hsa-mir-3912, hsa-mir-3913-1, hsa-mir-3913-2, hsa-mir-3917, hsa-mir-3922, hsa-mir-3927, hsa-mir-3928, hsa-mir-3934, hsa-mir-3939, hsa-mir-3940, hsa-mir-3945, hsa-mir-3960, hsa-mir-423, hsa-mir-424, hsa-mir-425, hsa-mir-4258,
hsa-mir-4263, hsa-mir-4265, hsa-mir-4276, hsa-mir-4282, hsa-mir-429, hsa-mir-4315-1, hsa-mir-4315-2, hsa-mir-4320, hsa-mir-4323, hsa-mir-4326, hsa-mir-4418, hsa-mir-4420, hsa-mir-4421, hsa-mir-4422, hsa-mir-4423, hsa-mir-4425, hsa-mir-4427, hsa-mir-4432, hsa-mir-4434, hsa-mir-4435-2, hsa-mir-4437, hsa-mir-4438, hsa-mir-4440, hsa-mir-4441, hsa-mir-4442,
hsa-mir-4444-1, hsa-mir-4445, hsa-mir-4446, hsa-mir-4448, hsa-mir-4453, hsa-mir-4457, hsa-mir-4462, hsa-mir-4467, hsa-mir-4470, hsa-mir-4479, hsa-mir-4482, hsa-mir-4485, hsa-mir-4489, hsa-mir-4496, hsa-mir-4506, hsa-mir-4507, hsa-mir-4508, hsa-mir-4512, hsa-mir-4514, hsa-mir-4515, hsa-mir-4516, hsa-mir-4517, hsa-mir-4518, hsa-mir-4519, hsa-mir-4520-2,
hsa-mir-4522, hsa-mir-4523, hsa-mir-4525, hsa-mir-4526, hsa-mir-4530, hsa-mir-4531, hsa-mir-4533, hsa-mir-4534, hsa-mir-4537, hsa-mir-4538, hsa-mir-4539, hsa-mir-454, hsa-mir-4632, hsa-mir-4635, hsa-mir-4638, hsa-mir-4639, hsa-mir-4642, hsa-mir-4644, hsa-mir-4646, hsa-mir-4648, hsa-mir-4651, hsa-mir-4653, hsa-mir-4655, hsa-mir-4657, hsa-mir-4659a,
hsa-mir-4660, hsa-mir-4663, hsa-mir-4664, hsa-mir-4665, hsa-mir-4667, hsa-mir-4671, hsa-mir-4673, hsa-mir-4674, hsa-mir-4676, hsa-mir-4677, hsa-mir-4684, hsa-mir-4688, hsa-mir-4690, hsa-mir-4706, hsa-mir-4707, hsa-mir-4709, hsa-mir-4710, hsa-mir-4716, hsa-mir-4720, hsa-mir-4721, hsa-mir-4722, hsa-mir-4723, hsa-mir-4726, hsa-mir-4727, hsa-mir-4734,
hsa-mir-4736, hsa-mir-4738, hsa-mir-4744, hsa-mir-4745, hsa-mir-4747, hsa-mir-4748, hsa-mir-4750, hsa-mir-4751, hsa-mir-4753, hsa-mir-4754, hsa-mir-4757, hsa-mir-4761, hsa-mir-4762, hsa-mir-4766, hsa-mir-4771-2, hsa-mir-4774, hsa-mir-4775, hsa-mir-4777, hsa-mir-4779, hsa-mir-4781, hsa-mir-4782, hsa-mir-4784, hsa-mir-4786, hsa-mir-4795, hsa-mir-4796,
hsa-mir-4797, hsa-mir-4800, hsa-mir-4804, hsa-mir-484, hsa-mir-486-1, hsa-mir-492, hsa-mir-4999, hsa-mir-499a, hsa-mir-5001, hsa-mir-5003, hsa-mir-5004, hsa-mir-5009, hsa-mir-5010, hsa-mir-503, hsa-mir-5047, hsa-mir-505, hsa-mir-5088, hsa-mir-5090, hsa-mir-5091, hsa-mir-5093, hsa-mir-5094, hsa-mir-5186, hsa-mir-5187, hsa-mir-5188, hsa-mir-5190,
hsa-mir-5193, hsa-mir-544b, hsa-mir-548a-2, hsa-mir-548aa-2, hsa-mir-548ag-2, hsa-mir-548al, hsa-mir-548at, hsa-mir-548aw, hsa-mir-548b, hsa-mir-548c, hsa-mir-548d-1, hsa-mir-548e, hsa-mir-548h-2, hsa-mir-548h-5, hsa-mir-548l, hsa-mir-548o-2, hsa-mir-548p, hsa-mir-548q, hsa-mir-548s, hsa-mir-548t, hsa-mir-548u, hsa-mir-548v, hsa-mir-550a-1, hsa-mir-550a-3, hsa-mir-553,
hsa-mir-555, hsa-mir-5571, hsa-mir-5582, hsa-mir-5584, hsa-mir-5585, hsa-mir-562, hsa-mir-568, hsa-mir-5683, hsa-mir-5684, hsa-mir-5690, hsa-mir-5692c-2, hsa-mir-5695, hsa-mir-5696, hsa-mir-5698, hsa-mir-5703, hsa-mir-5706, hsa-mir-575, hsa-mir-578, hsa-mir-5787, hsa-mir-579, hsa-mir-580, hsa-mir-581, hsa-mir-586, hsa-mir-589, hsa-mir-590,
hsa-mir-593, hsa-mir-597, hsa-mir-602, hsa-mir-6070, hsa-mir-6079, hsa-mir-6081, hsa-mir-611, hsa-mir-612, hsa-mir-6125, hsa-mir-6127, hsa-mir-613, hsa-mir-6133, hsa-mir-616, hsa-mir-620, hsa-mir-621, hsa-mir-623, hsa-mir-624, hsa-mir-625, hsa-mir-628, hsa-mir-629, hsa-mir-630, hsa-mir-632, hsa-mir-635, hsa-mir-636, hsa-mir-637,
hsa-mir-638, hsa-mir-639, hsa-mir-640, hsa-mir-641, hsa-mir-643, hsa-mir-644a, hsa-mir-646, hsa-mir-647, hsa-mir-648, hsa-mir-6500, hsa-mir-6501, hsa-mir-6505, hsa-mir-6506, hsa-mir-6508, hsa-mir-6511a-1, hsa-mir-6512, hsa-mir-6513, hsa-mir-6514, hsa-mir-6515, hsa-mir-6516, hsa-mir-6529, hsa-mir-658, hsa-mir-661, hsa-mir-671, hsa-mir-6716,
hsa-mir-6717, hsa-mir-6719, hsa-mir-6721, hsa-mir-6727, hsa-mir-6728, hsa-mir-6729, hsa-mir-6730, hsa-mir-6731, hsa-mir-6732, hsa-mir-6735, hsa-mir-6737, hsa-mir-6739, hsa-mir-6740, hsa-mir-6741, hsa-mir-6743, hsa-mir-6744, hsa-mir-6747, hsa-mir-6749, hsa-mir-6750, hsa-mir-6751, hsa-mir-6752, hsa-mir-6753, hsa-mir-6754, hsa-mir-6755, hsa-mir-6756,
hsa-mir-6758, hsa-mir-6759, hsa-mir-6762, hsa-mir-6763, hsa-mir-6764, hsa-mir-6766, hsa-mir-6769a, hsa-mir-6770-1, hsa-mir-6771, hsa-mir-6773, hsa-mir-6775, hsa-mir-6776, hsa-mir-6777, hsa-mir-6778, hsa-mir-6780b, hsa-mir-6781, hsa-mir-6782, hsa-mir-6783, hsa-mir-6784, hsa-mir-6785, hsa-mir-6786, hsa-mir-6787, hsa-mir-6789, hsa-mir-6791, hsa-mir-6792,
hsa-mir-6793, hsa-mir-6796, hsa-mir-6797, hsa-mir-6798, hsa-mir-6799, hsa-mir-6800, hsa-mir-6801, hsa-mir-6802, hsa-mir-6803, hsa-mir-6804, hsa-mir-6806, hsa-mir-6807, hsa-mir-6810, hsa-mir-6812, hsa-mir-6813, hsa-mir-6814, hsa-mir-6816, hsa-mir-6817, hsa-mir-6818, hsa-mir-6819, hsa-mir-6820, hsa-mir-6821, hsa-mir-6822, hsa-mir-6823, hsa-mir-6824,
hsa-mir-6825, hsa-mir-6829, hsa-mir-6831, hsa-mir-6832, hsa-mir-6833, hsa-mir-6834, hsa-mir-6835, hsa-mir-6837, hsa-mir-6838, hsa-mir-6839, hsa-mir-6840, hsa-mir-6842, hsa-mir-6844, hsa-mir-6847, hsa-mir-6848, hsa-mir-6849, hsa-mir-6850, hsa-mir-6851, hsa-mir-6852, hsa-mir-6853, hsa-mir-6854, hsa-mir-6855, hsa-mir-6856, hsa-mir-6859-1, hsa-mir-6859-3,
hsa-mir-6861, hsa-mir-6862-1, hsa-mir-6862-2, hsa-mir-6863, hsa-mir-6866, hsa-mir-6868, hsa-mir-6869, hsa-mir-6870, hsa-mir-6873, hsa-mir-6874, hsa-mir-6877, hsa-mir-6878, hsa-mir-6879, hsa-mir-6880, hsa-mir-6881, hsa-mir-6882, hsa-mir-6883, hsa-mir-6884, hsa-mir-6886, hsa-mir-6888, hsa-mir-6889, hsa-mir-6893, hsa-mir-6894, hsa-mir-6895, hsa-mir-7-1,
hsa-mir-7-3, hsa-mir-7107, hsa-mir-7108, hsa-mir-7109, hsa-mir-7110, hsa-mir-7111, hsa-mir-7114, hsa-mir-7150, hsa-mir-7152, hsa-mir-7160, hsa-mir-7161, hsa-mir-7162, hsa-mir-760, hsa-mir-761, hsa-mir-762, hsa-mir-7705, hsa-mir-7706, hsa-mir-7845, hsa-mir-7846, hsa-mir-7848, hsa-mir-7850, hsa-mir-7851, hsa-mir-7974, hsa-mir-7976, hsa-mir-8055,
hsa-mir-8066, hsa-mir-8072, hsa-mir-8075, hsa-mir-8077, hsa-mir-8082, hsa-mir-8083, hsa-mir-874, hsa-mir-877, hsa-mir-885, hsa-mir-921, hsa-mir-922, hsa-mir-92b, hsa-mir-93, hsa-mir-933, hsa-mir-935, hsa-mir-937, hsa-mir-939, hsa-mir-940, hsa-mir-942, hsa-mir-943, hsa-mir-95, hsa-mir-98, hsa-mir-9900
